Organism: Homo sapiens
Source: Harmonizome dataset GO Biological Process Annotations 2015
Set type: biological process

Genes (32):
- ARIH2 (ariadne RBR E3 ubiquitin protein ligase 2)
- BFAR (bifunctional apoptosis regulator)
- ITCH (itchy E3 ubiquitin protein ligase)
- NEDD4 (NEDD4 E3 ubiquitin protein ligase)
- PELI3 (pellino E3 ubiquitin protein ligase family member 3)
- PRKN (parkin RBR E3 ubiquitin protein ligase)
- PRPF19 (pre-mRNA processing factor 19)
- RNF115 (ring finger protein 115)
- RNF126 (ring finger protein 126)
- RNF168 (ring finger protein 168)
- RNF4 (ring finger protein 4)
- RNF5 (ring finger protein 5)
- RNF8 (ring finger protein 8)
- STUB1 (STIP1 homology and U-box containing protein 1)
- TRAF2 (TNF receptor associated factor 2)
- TRAF6 (TNF receptor associated factor 6)
- TRIM27 (tripartite motif containing 27)
- TRIM5 (tripartite motif containing 5)
- TRIM56 (tripartite motif containing 56)
- UBE2B (ubiquitin conjugating enzyme E2 B)
- UBE2D4 (ubiquitin conjugating enzyme E2 D4)
- UBE2E2 (ubiquitin conjugating enzyme E2 E2)
- UBE2E3 (ubiquitin conjugating enzyme E2 E3)
- UBE2G1 (ubiquitin conjugating enzyme E2 G1)
- UBE2N (ubiquitin conjugating enzyme E2 N)
- UBE2NL (ubiquitin conjugating enzyme E2 N like (gene/pseudogene))
- UBE2O (ubiquitin conjugating enzyme E2 O)
- UBE2S (ubiquitin conjugating enzyme E2 S)
- UBE2T (ubiquitin conjugating enzyme E2 T)
- UBE2V2 (ubiquitin conjugating enzyme E2 V2)
- WWP2 (WW domain containing E3 ubiquitin protein ligase 2)
- ZFP91 (ZFP91 zinc finger protein, atypical E3 ubiquitin ligase)

Gene set: protein k63-linked ubiquitination
A protein ubiquitination process in which a polymer of ubiquitin, formed by linkages between lysine residues at position 63 of the ubiquitin monomers, is added to a protein. K63-linked ubiquitination does not target the substrate protein for degradation, but is involved in several pathways, notably as a signal to promote error-free DNA postreplication repair. (Gene Ontology, GO_0070534)
Link: http://amigo.geneontology.org/amigo/term/GO:0070534
